# p38α inhibitor 2

Organism: Homo sapiens
Source: Probes & Drugs

Targets (6):
- CYP3A4 (cytochrome P450 family 3 subfamily A member 4): biochemical pActivity 5.3
- KCNH2 (potassium voltage-gated channel subfamily H member 2): biochemical pActivity 4.57
- MAPK11 (mitogen-activated protein kinase 11): biochemical pActivity 6.6
- MAPK14 (mitogen-activated protein kinase 14): biochemical pActivity 8.9
- MAPKAPK2 (MAPK activated protein kinase 2): biochemical pActivity 8.2
- RPS6KA5 (ribosomal protein S6 kinase A5): biochemical pActivity 8.2
